CD99
Homo sapiens, Harmonizome dataset Pathway Commons Protein-Protein Interactions

CD99 molecule. The protein encoded by this gene is a cell surface glycoprotein involved in leukocyte migration, T-cell adhesion, ganglioside GM1 and transmembrane protein transport, and T-cell death by a caspase-independent pathway. In addition, the encoded protein may have the ability to rearrange the actin cytoskeleton and may also act as an oncosuppressor in osteosarcoma. Cyclophilin A binds to CD99 and may act as a signaling regulator of CD99. This gene is found in the pseudoautosomal region of chromosomes X and Y and escapes X-chromosome inactivation. Three transcript variants encoding different isoforms have been found for this gene. [provided by RefSeq, Apr 2013] (NCBI Entrez Gene Database, 4267)

Link: http://www.ncbi.nlm.nih.gov/gene/4267
Set type: interacting protein
Association: protein-protein associations from low-throughput or high-throughput protein-protein interaction data
Measurement: association by data aggregation

Genes (11):
PPIA, UBQLN4, ENTR1, UBC, UBE2H, SGTA, UBQLN1, ANXA2, TRIP13, FTH1, KPNB1
